GO term: pH-gated calcium channel activity
Species: Mus musculus
Database: Gene Ontology annotations
Description: A gated channel activity that enables the transmembrane transfer of a calcium ion by a channel that opens in response to a change in pH.
Identifier: GO:0160126
Parent terms: is a ligand-gated calcium channel activity; is a pH-gated monoatomic ion channel activity
Aspect: molecular function
Evidence codes: ISO sequence orthology

Genes annotated directly (1):
- Asic3 (acid-sensing ion channel 3): enables, ISO
